Organism: Homo sapiens
Source: Probes & Drugs

Targets (15):
- TUBA1B (tubulin alpha 1b): biochemical pActivity 5.62
- TUBA1C (tubulin alpha 1c): biochemical pActivity 5.62
- TUBA1A (tubulin alpha 1a): biochemical pActivity 5.62
- TUBA3E (tubulin alpha 3e): biochemical pActivity 5.62
- TUBB6 (tubulin beta 6 class V): biochemical pActivity 5.62
- TUBB8 (tubulin beta 8 class VIII): biochemical pActivity 5.62
- TUBB1 (tubulin beta 1 class VI): biochemical pActivity 5.62
- TUBB2B (tubulin beta 2B class IIb): biochemical pActivity 5.62
- TUBB3 (tubulin beta 3 class III): biochemical pActivity 5.62
- TUBB4B (tubulin beta 4B class IVb): biochemical pActivity 5.62
- TUBA4A (tubulin alpha 4a): biochemical pActivity 5.62
- TUBB (tubulin beta class I): biochemical pActivity 5.62
- TUBB2A (tubulin beta 2A class IIa): biochemical pActivity 5.62
- TUBA3C (tubulin alpha 3c): biochemical pActivity 5.62
- TUBB4A (tubulin beta 4A class IVa): biochemical pActivity 5.62

Compound: PD180293
